Sertoli-leydig cell tumors
Homo sapiens, Enrichr library Rare Diseases GeneRIF ARCHS4 Predictions

Set type: genes associated with a disease
Resource: https://www.ncbi.nlm.nih.gov/gene/about-generif

Genes (200):
P4HB, DUSP9, TMEM63B, TMEM97, SEC61A1, VCP, PDIA6, HS6ST1, AJUBA, SERPINH1, TGFBR3, SLC47A1, CITED1, BNC1, MYO5B, CLUH, CBS, IRS1, TJP1, AKAP1, GTF3C1, HUWE1, CTNNA1, DAG1, SNX33,
MBTPS1, BAIAP2L1, ESRP2, TMEM26, PDIA4, ALDH3A2, NRK, CCT4, SH3BP4, LRRC59, GATA4, ARHGEF16, LAMB2, PLEKHA7, GCN1, ALDH18A1, DHCR24, NCKAP1, CHST3, REEP6, TEAD4, CDC42BPB, ADGRG6, DAB2IP, SMARCA1,
IRF6, HDLBP, GPC3, DSP, FKBP4, SERPINF1, CCT3, EIF3C, CCT7, CLTC, EIF3B, ZNF664, JPT2, LMNB2, WWC2, PYCR1, RYK, CFI, GATA5, HYOU1, BRPF3, WT1, AP1M2, CYP11A1, AMHR2,
YAP1, KDELR2, DLG5, NFE2L1, SEC23A, NOMO1, PTK7, BCAR3, TEAD2, RAD23B, CARM1, LGR4, INHA, TUBB4B, FLNB, RANGAP1, PTTG1IP, CYP17A1, TRIM50, PTPRK, HS2ST1, SCARB1, CTNND1, VARS1, STIP1,
PCYT2, CSE1L, IPO5, SACK1H, CNOT12, PEG3, SPG7, UBFD1, FKBP10, CDH1, LRPPRC, STAU1, MYO1B, KIF1C, FRAS1, MTOR, ICMT, SMPD4, TM9SF4, DDB1, ACLY, CTNNAL1, FATE1, OBSL1, JUP,
MMP15, INHBB, SERPINA5, CCDC6, ESRP1, NOP9, LSR, PSMD3, NONO, RTKN, USP5, GTF2I, NR5A1, DHH, SQLE, NECTIN1, PTGFRN, OSMR, CAPRIN1, UBA1, CHPF, PSMD2, BCAR1, SLC39A7, FDXR,
OSBP, SEMA4G, ACSS3, TRIM28, YES1, LDLR, EPHB4, ETNK2, FUBP3, RRBP1, MLEC, SCAP, KDELR1, FGFR4, IPO4, DHCR7, PKP4, CERS2, NHSL3, PLAC1, POR, ATRN, RAB11FIP5, MATR3, VAV2,
SEPTIN10, CKAP5, RBBP7, AHCY, GANAB, ARHGAP35, DSG2, TJP2, CARD10, HSPD1, SLC39A14, TMEM245, SDC1, AC005077.14, MATN2, EIF4G1, PTPRF, FREM2, GATA6, LRP5, YBX2, ATP7B, CDK16, ATP1A1, ASAP3
